Organism: Mus musculus
Source: Alliance of Genome Resources disease annotations
Evidence codes: IEA electronic annotation; TAS traceable author statement

Associated genes (1):
- Dph1 (diphthamide biosynthesis 1): implicated, TAS PMID:38671004 | implicated via orthology, IEA based on DPH1 (Hsa)

Disease: diphthamide deficiency syndrome 1
A diphthamide deficiency syndrome that has material basis in homozygous or compound heterozygous mutation in the DPH1 gene on chromosome 17p13.3.
Identifier: DOID:0070477
Synonyms: DEDSSH1; developmental delay with short stature, dysmorphic facial features, and sparse hair 1; developmental delay with short stature, dysmorphic features, and sparse hair; DPH1-RELATED CONDITION; DPH1 syndrome; Loucks-Innes syndrome
Parent terms: is a diphthamide deficiency syndrome; is a syndrome; is a Growth Disorders; is a Psychomotor Disorders; is a Craniofacial Abnormalities
